# CAP2 aerocyte capillary aCap, lung

Organism: Homo sapiens
Source: Human Reference Atlas ASCT+B tables
Organ: lung
References: Heitzman, E. Robert, Bedros Markarian, Ira Berger, and Edwin Dailey. “The Secondary Pulmonary Lobule: A Practical Concept for Interpretation of Chest Radiographs.” Radiology 93, no. 3 (September 1, 1969): 507–12. https://doi.org/10.1148/93.3.507.; https://doi.org/10.1148/93.3.507; Lynne Reid. “The Secondary Lobule in the Adult Human Lung, with Special Reference to Its Appearance in Bronchograms.” Thorax 13, no. 2 (June 1, 1958): 110. https://doi.org/10.1136/thx.13.2.110.; https://doi.org/10.1136/thx.13.2.110

Gene markers (7):
EDNRB, CLEC14A, CLDN5, ECSCR, NOTCH4, CA4, APLN

Protein markers (4):
APLN, CA4, EDNRB, PECAM1

Located in: pulmonary capillary
